Organism: Bos taurus
Source: Gene Ontology annotations
Aspect: molecular function
Evidence codes: IBA biological aspect of ancestor; IEA electronic annotation; ISS sequence or structural similarity

Genes annotated directly (3):
- SLC35D1 (solute carrier family 35 member D1): enables, ISS
- SLC35D2 (solute carrier family 35 member D2): enables, IEA
- SLC35E3 (solute carrier family 35 member E3): enables, IBA

Further genes annotated to more specific terms (9):
- SLC35A1 (solute carrier family 35 member A1)
- SLC35A2 (solute carrier family 35 member A2)
- SLC35A3 (solute carrier family 35 member A3)
- SLC35A4 (solute carrier family 35 member A4)
- SLC35A5 (solute carrier family 35 member A5)
- SLC35B1 (solute carrier family 35 member B1)
- SLC35B4 (solute carrier family 35 member B4)
- SLC35C1 (solute carrier family 35 member C1)
- SLC35D3 (solute carrier family 35 member D3)

GO term: nucleotide-sugar transmembrane transporter activity
Enables the transfer of a nucleotide-sugar from one side of a membrane to the other. A nucleotide-sugar is any nucleotide in which the distal phosphoric residue of a nucleoside 5'-diphosphate is in glycosidic linkage with a monosaccharide or monosaccharide derivative.
Identifier: GO:0005338
Parent terms: is a organophosphate ester transmembrane transporter activity; is a nucleobase-containing compound transmembrane transporter activity; is a carbohydrate derivative transmembrane transporter activity
Child terms with annotated genes: pyrimidine nucleotide-sugar transmembrane transporter activity (9); purine nucleotide-sugar transmembrane transporter activity (1)
